Organism: Homo sapiens
Source: Probes & Drugs

Targets (7):
- AMPC: biochemical pActivity 4.95
- BLM (BLM RecQ like helicase): biochemical pActivity 4.85
- CHRM1 (cholinergic receptor muscarinic 1): biochemical pActivity 4.65
- LEF: biochemical pActivity 4.9
- LMNA (lamin A/C): biochemical pActivity 5.65
- NFKB1 (nuclear factor kappa B subunit 1): biochemical pActivity 7.4
- PMP22 (peripheral myelin protein 22): biochemical pActivity 4.07

Compound: NIMUSTINE
